ASENAPINE
Homo sapiens, Probes & Drugs

Targets (50):
- HTR3A (5-hydroxytryptamine receptor 3A): biochemical pActivity 4.75
- HTR1A (5-hydroxytryptamine receptor 1A): antagonist; biochemical pActivity 7.91; cellular pActivity 8.01
- DRD2 (dopamine receptor D2): antagonist; biochemical pActivity 7.64; drug target
- ADRA2B (adrenoceptor alpha 2B): antagonist; biochemical pActivity 8.85
- GABRG2 (gamma-aminobutyric acid type A receptor subunit gamma2): cellular pActivity 5.19
- HTR1E (5-hydroxytryptamine receptor 1E): biochemical pActivity 7.96
- DRD3 (dopamine receptor D3): antagonist; biochemical pActivity 8.36; cellular pActivity 8.03
- CCKBR (cholecystokinin B receptor): biochemical pActivity 6.0
- ADRB2 (adrenoceptor beta 2): antagonist; biochemical pActivity 5.3
- HTR1B (5-hydroxytryptamine receptor 1B): antagonist; biochemical pActivity 8.41
- HTR2C (5-hydroxytryptamine receptor 2C): antagonist; biochemical pActivity 9.22; cellular pActivity 8.6
- HTR5A (5-hydroxytryptamine receptor 5A): antagonist
- ADRA2C (adrenoceptor alpha 2C): antagonist; biochemical pActivity 6.52
- HTR2B (5-hydroxytryptamine receptor 2B): antagonist; biochemical pActivity 9.68; cellular pActivity 8.89
- CYSLTR1 (cysteinyl leukotriene receptor 1): biochemical pActivity 6.0
- TBXA2R (thromboxane A2 receptor): biochemical pActivity 6.0
- HRH1 (histamine receptor H1): antagonist; biochemical pActivity 8.84
- SLC6A2 (solute carrier family 6 member 2): biochemical pActivity 4.77
- ADRB1 (adrenoceptor beta 1): antagonist; biochemical pActivity 5.3
- SIGMAR1 (sigma receptor chaperone 1): biochemical pActivity 5.71
- OPRK1 (opioid receptor kappa 1): biochemical pActivity 6.0
- SCN5A (sodium voltage-gated channel alpha subunit 5): cellular pActivity 5.7
- CACNA1C (calcium voltage-gated channel subunit alpha1 C): biochemical pActivity 5.3
- SCN10A (sodium voltage-gated channel alpha subunit 10): biochemical pActivity 6.2
- DRD4 (dopamine receptor D4): antagonist; biochemical pActivity 8.05
- HTR6 (5-hydroxytryptamine receptor 6): antagonist; cellular pActivity 9.6
- GABRA2 (gamma-aminobutyric acid type A receptor subunit alpha2): cellular pActivity 5.19
- TAC1 (tachykinin precursor 1): biochemical pActivity 6.0
- OPRD1 (opioid receptor delta 1): biochemical pActivity 6.0
- NTS (neurotensin): biochemical pActivity 6.0
- SLC18A2 (solute carrier family 18 member A2): biochemical pActivity 5.98
- ADRA1B (adrenoceptor alpha 1B): biochemical pActivity 8.92
- CCK (cholecystokinin): biochemical pActivity 6.0
- ADRA2A (adrenoceptor alpha 2A): antagonist; biochemical pActivity 7.86; cellular pActivity 7.1
- HTR2A (5-hydroxytryptamine receptor 2A): antagonist; biochemical pActivity 9.35; cellular pActivity 9.37
- ADRA1D (adrenoceptor alpha 1D): biochemical pActivity 8.92
- SLC6A3 (solute carrier family 6 member 3): biochemical pActivity 4.96
- ARRB1 (arrestin beta 1): biochemical pActivity 6.0
- ADRA1A (adrenoceptor alpha 1A): antagonist; biochemical pActivity 8.96; cellular pActivity 8.85
- GHSR (growth hormone secretagogue receptor): biochemical pActivity 4.62
- GABRB2 (gamma-aminobutyric acid type A receptor subunit beta2): cellular pActivity 5.19
- DRD1 (dopamine receptor D1): antagonist; biochemical pActivity 8.0; cellular pActivity 7.33
- HTR7 (5-hydroxytryptamine receptor 7): antagonist; biochemical pActivity 9.14
- SLC6A4 (solute carrier family 6 member 4): biochemical pActivity 4.6
- CHRM2 (cholinergic receptor muscarinic 2): biochemical pActivity 5.15; cellular pActivity 4.72
- HRH2 (histamine receptor H2): antagonist; biochemical pActivity 8.24
- KCNH2 (potassium voltage-gated channel subfamily H member 2): biochemical pActivity 5.58
- HTR1D (5-hydroxytryptamine receptor 1D): biochemical pActivity 8.07
- GABRA1 (gamma-aminobutyric acid type A receptor subunit alpha1): biochemical pActivity 6.0
- OPRM1 (opioid receptor mu 1): biochemical pActivity 6.0
